# GAREM1

Organism: Homo sapiens
Source: miEAA, miRTarBase mature

microRNAs (2):
- hsa-miR-29a-5p
- hsa-miR-186-5p
